# prolidase deficiency

Organism: Homo sapiens
Source: Rat Genome Database disease ontology annotations
Evidence codes: EXP inferred from experiment; IAGP association of genotype and phenotype

An amino acid metabolic disorder characterized by massive imidodipeptiduria, chronic and slowly healing ulcerations, recurrent infections, dysmorphic facial features, variable cognitive impairment, splenomegaly, and lack of or reduced prolidase activity that has material basis in homozygous or compound heterozygous mutation in the PEPD gene on chromosome 19q13.11.

Genes annotated directly (1):
- PEPD (peptidase D): EXP from CTD PMID:16470701; IAGP from ClinVar; IAGP from OMIM; 8 more

Identifier: DOID:0111540
Synonyms: hyperimidodipeptiduria; hyperimidodipeptidurias; imidodipeptidase deficiency; peptidase deficiency; prolidase deficiencies
Parent terms: is a autosomal recessive disease; is a Skin Abnormalities; is a Genetic Skin Diseases; is a Multiple Abnormalities; is a amino acid metabolic disorder
